Organism: Homo sapiens
Source: ChEA3 tissue library, retina
Content: genes co-expressed with the factor in samples of this tissue

Co-expressed genes (300):
DECR1, ST8SIA6, SP100, MUSK, FLI1, CD96, ADI1, SAMD9L, FCMR, STYK1, HPSE, MECOM, GU182353.5, GU182355.5, RP11-313I2.13, ELOCP4, TMEM167AP1, XXBAC-BPGBPG34I8.2, BMS1P8, UBE2V1P4, MRPS21P2, MLKL, AP005901.1, SLC28A3, GIMAP2,
IRF2, GMFG, LL22NC03-23C6.15, TRIM60P5Y, SLC14A1, KCNU1, CD34, GOLGA6L22, PATE1, AP3B1, IL15, TMPRSS7, ADGRE4P, IFI44L, RP11-339A11.1, MTND6P16, TRBV29-1, TRIM38, NR5A2, RP11-5P18.3, TCHHL1, IGHV3-50, CMAHP, UBTFL1, MTND5P16,
MTCO3P38, IFNW1, RXYLT1, OR13C7, WFDC12, SPRED3, MARK2P10, CYP2B7P, RP11-78H18.2, RP11-638I8.1, BCORP1, ZSCAN5DP, MR1, RP11-483E23.2, LIPM, KRTAP19-7, MROH2B, SPATA31D2P, AC007274.2, OR8K1, LGALS14, TARDBPP1, AC112198.1, MTCO1P51, KRT76,
MTND4LP5, RNASE9, AOC1, MTCYBP17, TRIM22, ADCY10, RP11-61G24.1, RP11-170L3.2, OFD1P12Y, CUL4AP1, HNRNPA3P8, TUBAP1, MTATP6P7, PADI6, OR1S2, FAM197Y8, THAP12P9, OR52J1P, RP5-908D6.1, CASP4, HEMGN, OFD1P5Y, ALOX5AP, RP11-325K19.3, RP3-393P12.1,
SMIM35, IGHVII-40-1, IGHVII-51-2, OR5G4P, RP11-692C24.3, RP4-810F7.1, HNRNPA1P24, SLC13A1, RP11-61D1.3, OR4M2, HNRNPA3P13, MOBP, CNIH3, MTCO3P4, OR2T5, CUX2P1, EIF4BP4, MTND1P15, AC026150.6, MTCO3P7, OSTF1P1, MAB21L4, MTND4P5, OR10H4, MTCO2P21,
PRSS3P2, AP001342.1, ECSCR, OR11J2P, CEACAMP3, SLC17A4, GFI1B, RP11-216M21.8, RP11-338I24.1, ROS1, MTND4P8, AC009091.1, ZFP36, IL2RA, RPS4XP5, IGHV3-32, MTCO1P43, OR2Y1, GSTA12P, OAS2, GTF2IP2, FRG2JP, NOSTRIN, MGAM, RP11-813B8.1,
MTND4P34, SRARP, CD40LG, CLUHP2, RP11-468N14.3, RP11-627K11.5, KRTAP4-6, FBXO27, RP11-35D5.4, RP11-507A3.1, NIP7P1, TSPY3, FAM216B, MILR1, OR52B1P, MTND2P32, TAL1, RP11-698E18.1, MTCO2P5, MTND1P28, RP11-701B6.1, SPAM1, PECAM1, KRTAP3-4P, KB-1582A10.2,
DGKA, OR52U1P, PRAMEF22, AC073135.3, SIGLECL1, ICAM2, STARD8, APOL3, IGHV3-6, WDR64, CD3G, AC009313.2, ZNF519P1, WDR87, TRIM51, SPATA31D4, OR2T27, GLRXP1, MTND1P2, CYP19A1, MTATP6P4, PEX12P1, MTCO3P24, H2ACP1, RBMY2OP,
RP11-321E2.12, BLK, SPTA1, RP11-64C12.3, KLF18, PGLYRP4, AKNAD1, EMCN, BCL6B, OR1L4, E2F4P1, RP4-560B9.5, SIGLEC17P, XXBAC-BPG13B8.11, LCE6A, NBPF22P, HSFY7P, HSFY8P, PNPLA4P1, RP11-219H23.2, RP11-485B17.5, RP4-655L22.5, TSPY25P, MYCT1, OR9M1P,
DUSP11, CST12P, MTND1P29, PLA2G2D, CFTRP1, MTND1P16, RP11-1003J3.1, CXCL9, IL23R, IL10RB, LPIN1, IGHV3-37, CT45A5, OR7E99P, KRT127P, RP11-638L3.4, NBPF13P, AC138472.4, CD93, IGHV3-16, OR11J5P, MTCO1P47, RP11-72M10.7, RP11-17M15.4, SLFN12,
ARHGEF15, OR4N2, GIMAP8, EPS15P1, CHEK2P3, RP11-265G8.3, RP11-286H14.1, FBXL18, MTND6P17, DNAJB8, MTND2P20, LYPLA2P3, OR5B2, CTB-88F18.4, IL1RAP, DNAH8, OR8I4P, BMS1P17, GIMAP4, CYP4F10P, MTHFD2P2, SIRPB1, XCR1, OR5K3, FMO5,
AJ239321.3, CALCRL, TMCO5B, DEFB132, ATP5PDP1, SLC52A3, ETV6, ARHGAP42P4, KRTAP21-1, MTND4P4, OR8A1, RAD51D, ADGRF5, RP11-639F1.3, RP11-508N22.11, OPALIN, KCNK6, MTND4P22, RP11-137F15.1, RP11-510P12.1, RP3-407E4.3, MTATP6P25, APOL6, RP11-47I22.4, RP11-15P13.1

Transcription factor: SP110 (SP110 nuclear body protein)
